Organism: Xenopus tropicalis
Source: Alliance of Genome Resources disease annotations
Evidence codes: IEA electronic annotation

Associated genes (4):
- anapc1 (anaphase promoting complex subunit 1): implicated via orthology, IEA based on ANAPC1 (Hsa)
- cript (CXXC repeat containing interactor of PDZ3 domain): implicated via orthology, IEA based on CRIPT (Hsa)
- helq (helicase, POLQ like): implicated via orthology, IEA based on HRQ1 (Sce)
- recql4 (RecQ helicase-like 4): implicated via orthology, IEA based on RECQL4 (Hsa), Recql4 (Mmu)

Disease: Rothmund-Thomson syndrome
A skin disease characterized by poikiloderma, congenital bone defects, and an increased risk of osteosarcoma in childhood and skin cancer later in life that has material basis in homozygous or compound heterozygous mutation in the DNA helicase gene RECQL4 on chromosome 8q24.
Identifier: DOID:2732
Synonyms: congenital poikiloderma; poikiloderma congenitale; poikiloderma congenitale of Rothmund-Thomson; poikiloderma congenitales; poikiloderma of Rothmund Thomson; Rothmund-Thomson poikiloderma
Parent terms: is a syndrome; is a Skin Abnormalities; is a Infant, Newborn, Diseases; is a Genetic Skin Diseases; is a DNA Repair-Deficiency Disorders
Child terms with annotated genes: rapadilino syndrome (2)
